goblet cell
Danio rerio, ZFIN single-gene phenotypes, by affected structure or process

A cell of the epithelial lining that produce and secrete mucins.

Identifier: ZFA:0009094
Synonyms: chalice cell
Parent terms: is a mucus secreting cell; part of epithelium
Aspect: zebrafish anatomy

Genes whose perturbation gives this phenotype (13):
- agr2 (anterior gradient 2): (immature) AB + MO1-agr2 + MO2-agr2 ZDB-PUB-120424-9; (secretory granule decreased amount) AB + MO1-agr2 + MO2-agr2 ZDB-PUB-120424-9; (cellular quality) AB + MO1-agr2 + MO2-agr2 ZDB-PUB-120424-9
- cdipt (CDP-diacylglycerol--inositol 3-phosphatidyltransferase (phosphatidylinositol synthase)): (condensed nuclear chromosome increased amount) cdipt<hi559Tg/hi559Tg> ZDB-PUB-131119-18; (detached from intestinal epithelium) cdipt<hi559Tg/hi559Tg> ZDB-PUB-131119-18; (cytoskeleton disorganized) cdipt<hi559Tg/hi559Tg> ZDB-PUB-131119-18; 4 more
- cdx1b (caudal type homeobox 1 b): (secretory granule decreased amount) WT + MO1-cdx1b ZDB-PUB-090309-11
- epg5 (ectopic P-granules 5 autophagy tethering factor): (decreased area) epg5<ia31/ia31> ZDB-PUB-190227-20; (decreased amount) epg5<ia31/ia31> ZDB-PUB-190227-20; (mucin granule dense) epg5<ia31/ia31> ZDB-PUB-190227-20
- foxa1 (forkhead box A1): (cell maturation disrupted) WT + MO1-foxa1 ZDB-PUB-160526-2
- foxa3 (forkhead box A3): (cell maturation disrupted) WT + MO1-foxa3 ZDB-PUB-160526-2
- hif1ab (hypoxia inducible factor 1 subunit alpha b): (cell maturation disrupted) WT + MO3-hif1ab ZDB-PUB-160526-2
- klf4 (KLF transcription factor 4): (poorly differentiated) AB + MO1-klf4 + MO2-klf4 ZDB-PUB-110629-13; (decreased amount) AB + MO1-klf4 + MO2-klf4 ZDB-PUB-110629-13
- mab21l1 (mab-21-like 1): (located in corneal epithelium central region) mab21l1<mw714/mw714> ZDB-PUB-210212-8
- scfd1 (sec1 family domain containing 1): (absent) scfd1<nju201Gt/nju201Gt> ZDB-PUB-161117-1
- sdhb (succinate dehydrogenase complex, subunit B, iron sulfur (Ip)): (increased amount) sdhb<rmc200/rmc200> (AB) ZDB-PUB-201120-54
- spint2 (serine peptidase inhibitor, Kunitz type, 2): (decreased amount) spint2<fr49/fr49> (TL) ZDB-PUB-210409-12
- ttc7a (tetratricopeptide repeat domain 7A): (vesicle increased amount) ttc7a<zf3351/zf3351> ZDB-PUB-191120-12
